# PITPNM2

Organism: Homo sapiens
Source: miEAA, miRTarBase mature

microRNAs (4):
hsa-miR-1185-2-3p, hsa-miR-296-3p, hsa-miR-324-3p, hsa-miR-335-5p
